Transcription factor: ELP4 (Elongator subunit ELP4)
Organism: Saccharomyces cerevisiae
Source: TFLink, small-scale evidence

Targets (31):
- UBI4 (ubiquitin): tag visualisation by enzyme assay [Yeastract]; PMID 9037103, 24170807
- ERG9 (bifunctional farnesyl-diphosphate farnesyltransferase/squalene synthase): chromatin immunoprecipitation array,chromatin immunoprecipitation assay,tag visualisation by enzyme assay [Yeastract]; PMID 24170807, 15343339, 10209263, 30073202
- SDH1 (succinate dehydrogenase flavoprotein subunit SDH1): quantitative reverse transcription pcr [Yeastract]; PMID 28830930, 24170807
- MOT3 (Mot3p): array technology/partial DNA sequence identification by hybridization,chromatin immunoprecipitation array,chromatin immunoprecipitation assay,northern blot [Yeastract]; PMID 15343339, 30073202, 23810556, 24170807, 14530431
- CYT1 (ubiquinol--cytochrome-c reductase catalytic subunit CYT1): array technology/partial DNA sequence identification by hybridization,chromatin immunoprecipitation array,chromatin immunoprecipitation assay,electrophoretic mobility shift assay,tag visualisation by enzyme assay [Yeastract]; PMID 1316998, 17785431, 15343339, 1656218, 30073202, 23810556 and 1 more
- DLD1 (D-lactate dehydrogenase): chromatin immunoprecipitation array,chromatin immunoprecipitation assay,tag visualisation by enzyme assay [Yeastract]; PMID 24170807, 15343339, 10628845, 30073202
- ANB1 (translation elongation factor eIF-5A): chromatin immunoprecipitation array,chromatin immunoprecipitation assay,northern blot [Yeastract]; PMID 24170807, 15343339, 7768429, 30073202
- ARE2 (sterol acyltransferase): array technology/partial DNA sequence identification by hybridization,chromatin immunoprecipitation array,chromatin immunoprecipitation assay,tag visualisation by enzyme assay,western blot [Yeastract]; PMID 17785431, 15343339, 30073202, 24170807, 11489845
- TSA2 (thioredoxin peroxidase TSA2): reverse transcription pcr [Yeastract]; PMID 12614847, 24170807
- PRX1 (thioredoxin peroxidase PRX1): northern blot [Yeastract]; PMID 11827753, 24170807
- ERG11 (sterol 14-demethylase): chromatin immunoprecipitation array,chromatin immunoprecipitation assay,quantitative reverse transcription pcr,tag visualisation by enzyme assay [Yeastract]; PMID 29263028, 15343339, 30073202, 1730736, 24170807
- HAP1 (Hap1p): chromatin immunoprecipitation array,chromatin immunoprecipitation assay,electrophoretic mobility shift assay,tag visualisation by enzyme assay [Yeastract]; PMID 15654089, 15343339, 17706600, 30073202, 24170807
- CTT1 (catalase T): chromatin immunoprecipitation array,chromatin immunoprecipitation assay,northern blot,quantitative reverse transcription pcr [Yeastract]; PMID 29649251, 15343339, 2844525, 30073202, 24170807
- QCR2 (ubiquinol--cytochrome-c reductase subunit 2): northern blot [Yeastract]; PMID 2167771, 24170807
- YHB1 (flavohemoglobin): array technology,array technology/partial DNA sequence identification by hybridization,chromatin immunoprecipitation array,chromatin immunoprecipitation assay,northern blot [Yeastract]; PMID 12112237, 7896850, 17785431, 15343339, 30073202, 23810556 and 1 more
- SOD2 (superoxide dismutase SOD2): array technology/partial DNA sequence identification by hybridization,chromatin immunoprecipitation assay,tag visualisation by enzyme assay [Yeastract]; PMID 24170807, 9108135, 23810556, 30073202
- SDL1 (pseudo): quantitative reverse transcription pcr [Yeastract]; PMID 28830930, 24170807
- CYC1 (cytochrome c isoform 1): array technology,array technology/partial DNA sequence identification by hybridization,chromatin immunoprecipitation array,chromatin immunoprecipitation assay,tag visualisation by enzyme assay,tag visualisation by luciferase assay,ultraviolet (uv) footprinting [Yeastract]; PMID 12112237, 28830930, 2509943, 17785431, 15343339, 30073202 and 4 more
- ERG3 (C-5 sterol desaturase): array technology,chromatin immunoprecipitation assay,quantitative reverse transcription pcr [Yeastract]; PMID 29263028, 24170807, 11929514, 30073202
- FET4 (Fet4p): tag visualisation by enzyme assay [Yeastract]; PMID 12095998, 24170807
- ROX1 (Rox1p): array technology/partial DNA sequence identification by hybridization,chromatin immunoprecipitation array,chromatin immunoprecipitation assay,northern blot,tag visualisation by enzyme assay [Yeastract]; PMID 1579104, 1588959, 28830930, 8593679, 17785431, 15343339 and 3 more
- CIT1 (citrate (Si)-synthase CIT1): quantitative reverse transcription pcr [Yeastract]; PMID 28830930, 24170807
- HMG2 (hydroxymethylglutaryl-CoA reductase (NADPH) HMG2): tag visualisation by enzyme assay [Yeastract]; PMID 2685574, 24170807
- HAP4 (transcription factor HAP4): chromatin immunoprecipitation assay,quantitative reverse transcription pcr [Yeastract]; PMID 24170807, 28830930, 30073202
- HMG1 (hydroxymethylglutaryl-CoA reductase (NADPH) HMG1): array technology,array technology/partial DNA sequence identification by hybridization,chromatin immunoprecipitation array,chromatin immunoprecipitation assay,tag visualisation by enzyme assay [Yeastract]; PMID 12112237, 17785431, 15343339, 30073202, 24170807, 2685574
- HEM13 (coproporphyrinogen oxidase): array technology,array technology/partial DNA sequence identification by hybridization,enzymatic study,northern blot [Yeastract]; PMID 12112237, 1588959, 8593679, 23810556, 24170807, 1715975
- CYB2 (L-lactate dehydrogenase (cytochrome)): array technology,chromatin immunoprecipitation array,chromatin immunoprecipitation assay,northern blot,tag visualisation by enzyme assay [Yeastract]; PMID 12112237, 15343339, 30073202, 10972830, 24170807, 2046677
- SOR1 (L-iditol 2-dehydrogenase SOR1): quantitative reverse transcription pcr [Yeastract]; PMID 28830930, 24170807
- COX15 (Cox15p): chromatin immunoprecipitation array,chromatin immunoprecipitation assay,reverse transcription pcr [Yeastract]; PMID 24170807, 18953022, 15343339, 30073202
- ELP4 (Elongator subunit ELP4): chromatin immunoprecipitation array,chromatin immunoprecipitation assay,electrophoretic mobility shift assay,tag visualisation by enzyme assay [Yeastract]; PMID 15654089, 15343339, 17706600, 30073202, 24170807
- CYC7 (cytochrome c isoform 2): array technology,array technology/partial DNA sequence identification by hybridization,chromatin immunoprecipitation array,chromatin immunoprecipitation assay,electrophoretic mobility shift assay,tag visualisation by enzyme assay [Yeastract]; PMID 12112237, 2509943, 17785431, 15343339, 30073202, 3030565 and 2 more
